# partial central choroid dystrophy

Organism: Mus musculus
Source: Rat Genome Database disease ontology annotations
Evidence codes: IAGP association of genotype and phenotype

Genes annotated directly (1):
- Prph2 (peripherin 2): IAGP from MouseDO

Identifier: DOID:9822
Synonyms: central areolar choroidal dystrophy; central areolar choroid dystrophy; partial central choroidal dystrophy
Parent terms: is a hereditary choroidal atrophy
Child terms with annotated genes: Central Areolar Choroidal Dystrophy 2 (1)
